Organism: Homo sapiens
Source: DoRothEA, low-confidence levels D and E
Confidence scale: A (highest, curated) to E (lowest, predicted from motifs or co-expression)

Confidence E, positive mode of regulation (547):
ABRA, ABTB3, ACAD8, ACTA2, ACTG2, ADAM28, ADAMTS10, ADAMTS16, ADAMTS17, ADCY2, ADCY5, ADGRA2, ADGRL3, ADPGK, AHCYL2, AHNAK, AHNAK2, AIMP1, AMIGO2, ANGPT4, ANGPTL1, ANGPTL5, ANK2, ANKRD34C, AOC3,
AP1B1, APTX, ARAF, ARHGAP1, ARHGAP10, ARHGAP11B, ARHGAP24, ARHGAP42, ARHGEF28, ART4, ATP1A2, AVPR1A, AVPR2, B3GALNT1, BACH2, BANK1, BCAM, BLID, BMPR1B, BRD3, C12orf42, C14orf132, C16orf78, C1QTNF7, C6,
CABP1, CABS1, CACNA1A, CACNA1H, CADM3, CALHM5, CAP2, CASQ1, CASQ2, CAV1, CAV3, CAVIN1, CAVIN3, CBR3, CCDC120, CCDC180, CCDC3, CCDC80, CCL8, CCN5, CCPG1, CD9, CDH6, CECR2, CELF2,
CENPH, CER1, CFAP47, CFAP91, CHD2, CHMP6, CHRDL1, CHSY1, CILP, CKMT1A, CKMT1B, CLCN5, CLEC4D, CLINT1, CLSTN2, CNN1, CNTFR, COL4A6, COL6A1, COLGALT2, COX4I2, CPEB1, CPNE4, CRACDL, CRISP2,
CRLF1, CRTAP, CSNK1A1, CSRP1, CSRP2, CTNNBL1, CTTNBP2, CTXN1, CYBC1, CYBRD1, CYFIP2, CYP2B6, DAAM2, DACH2, DAW1, DCN, DDR2, DDX11, DENND2B, DENND3, DES, DGKG, DIO3, DKK3, DMRT3,
DMRTA2, DNAJC21, DSC1, DUSP11, DUSP12, DZANK1, EBF1, EBF2, EBF3, ECM2, EDAR, EDIL3, EFHD1, EFS, EGFLAM, EIF2AK4, EIF3H, ELN, ELP1, EN1, ERC2, ERICH3, ERVW-1, EVL, F10,
FABP3, FAM107B, FAM177B, FAM178B, FAM180A, FAM180B, FBLN1, FBLN2, FBXO30, FBXO7, FGFR2, FHL1, FHL5, FIBIN, FLNC, FOXC1, FRG2, FRG2B, FRMD7, FXYD1, FYN, FZD1, GALNT13, GALNT16, GAS1,
GASK1A, GC, GDF10, GDF2, GFOD1, GJA4, GLP2R, GLRB, GNAS, GOLGA4, GOLM1, GPBP1L1, GPR137, GPR20, GPRC5C, GREB1, GRIA2, GSN, GUCY2C, HCRT, HEG1, HEPH, HESX1, HEY2, HIGD1B,
HIGD2A, HIPK1, HMCN2, HMGCS1, HNMT, HOXA10, HOXA11, HOXC11, HOXC4, HOXC6, HOXC9, HOXD8, HOXD9, HPSE2, HRC, HS6ST3, HSPB3, HSPB6, HSPB7, IFT88, IGFBP5, IGFBP6, IL19, IPCEF1, IPO11,
IQSEC1, IRAG1, IRX6, ITGA8, ITGB4, ITIH3, ITIH5, JAG1, JPH2, KANK2, KANK3, KATNIP, KCNA5, KCNAB1, KCNJ8, KCNMA1, KCNQ4, KCNT2, KCTD10, KLHL14, KLHL20, KLHL30, KLHL31, KRT25, KRTAP10-8,
KRTAP22-1, KRTAP3-1, LAIR1, LAIR2, LAMB2, LDAF1, LDB3, LDLRAP1, LDOC1, LGI4, LHFPL2, LHX6, LINGO1, LIX1, LMO3, LMOD1, LPP, LRRC10B, LUZP2, LVRN, LZTS2, MAK, MAMDC2, MAP1A, MAP4K2,
MAP7D3, MAPK10, MARVELD1, MEF2D, MEOX2, MEPE, MGST1, MITF, MMP28, MMS19, MN1, MON2, MS4A14, MS4A4A, MTFR1, MTMR7, MYBBP1A, MYH11, MYH7B, MYL9, MYLK, MYO1D, MYOC, MYOCD, MYOM1,
MYOM3, MYRIP, NADK, NAT2, NAV2, NCCRP1, NDNF, NEURL1B, NEURL3, NFIX, NHSL3, NKD1, NOP14, NOTCH3, NOX4, NPAS4, NPR2, NPY1R, NR2F2, NRIP2, NRN1, NTN1, NTRK2, NTRK3, NUMB,
NXPH3, OAZ3, OCA2, OGDH, OLFML2A, OPA3, OPRM1, OR10X1, OR1J4, OR2W1, OR51E2, OR5H1, OR5M9, OR6K3, OR8D4, ORC3, OSR2, OTX2, PALM, PALMD, PARD3B, PARM1, PAX3, PCM1, PDE1C,
PDGFRL, PDZRN3, PDZRN4, PGM5, PHF12, PHF14, PHIP, PIN4, PITX1, PIWIL2, PLA2G2E, PLAGL1, PLN, PMCH, PMEPA1, PODN, POU2F1, POU3F3, POU5F1B, POU6F1, PPEF1, PPP1R14A, PPP1R3G, PPP2R2B, PRELP,
PRKCH, PRKG1, PRODH, PRRX1, PRRX2, PRSS35, PRSS56, PRUNE2, PTDSS1, PTPN12, PTPRN2, PYGM, QTRT2, RAB27A, RABGAP1L, RAE1, RAET1E, RALGAPB, RASL12, RASSF3, RBM24, RCAN1, RCAN2, RDH13, RECK,
RENBP, RERGL, RFTN2, RGMA, RGS5, RGS7BP, RHOH, RIN2, RNF149, RNF43, ROBO2, RPS25, RSPO1, RTN1, RUFY3, RXYLT1, S100A6, SALL4, SCARA5, SCFD1, SCN11A, SCN1A, SCO1, SDAD1, SDC2,
SEPTIN6, SERPINB9, SEZ6L2, SGK1, SGSH, SH3KBP1, SHOX2, SIAH1, SIAH3, SLC17A7, SLC1A6, SLC1A7, SLC20A2, SLC22A1, SLC35A1, SLC46A3, SLC7A13, SLITRK5, SLN, SLU7, SMIM10, SMIM7, SMOC1, SMR3A, SMR3B,
SNCAIP, SNCG, SNX7, SOD3, SORBS2, SORBS3, SOX13, SOX6, SPAG6, SPMIP8, SPOCK3, SRL, SRM, SRSF5, SSH3, SSR2, ST3GAL1, ST8SIA6, STARD13, STARD9, STUM, SUN5, SUSD2, SYNPO2, TACC2,
TAF9, TAGLN3, TAS2R1, TAS2R7, TAS2R8, TBX15, TBX18, TCF7L1, TENM4, THAP5, THAP7, THRA, THSD1, THTPA, THYN1, TIE1, TIPRL, TLE2, TLE4, TMEM273, TMEM35A, TMEM47, TMEM9, TNFRSF9, TNFSF12,
TNMD, TPCN1, TPRG1L, TRAPPC6B, TRIM51, TRIM64, TRIM64B, TRIML2, TRIQK, TSPAN7, TSPAN8, TUT7, UBAC2, UBR4, USP11, USP40, USP6NL, VEGFD, VEZT, VIM, VIPR1, VIT, VSIG8, WFDC10B, WHRN,
WIPF2, XG, YME1L1, ZC3H13, ZC4H2, ZEB2, ZFHX3, ZFP1, ZFP64, ZIC4, ZMPSTE24, ZNF132, ZNF438, ZNF521, ZNF540, ZNF571, ZNF619, ZNF638, ZNF652, ZNF672, ZNF853, ZRANB1

Transcription factor: EMX2 (empty spiracles homeobox 2)
